# long bone

Organism: Homo sapiens
Source: Harmonizome dataset TISSUES Text-mining Tissue Protein Expression Evidence Scores
Set type: tissue
Association: protein-tissue associations from automated text-mining of biomedical literature
Measurement: association by text-mining

In limbs of vertebrate animals. A long cylindrical bone that contains marrow. (BRENDA Tissue and Enzyme Source Ontology, BTO_0004256)

Genes (316):
EXT2, PTH, EXT1, IHH, ALPL, FGFR3, ALPG, ALPP, BGLAP, PTHLH, BMP2, COL10A1, AMER1, COL2A1, ACP3, RUNX2, SOST, CTSK, IFT80, BMP7, COL1A1, SOX9, CALCA, PHOSPHO1, SPP1,
TNFRSF11B, BCS1L, IGF1, DYNC2H1, ACAN, ANKH, GDF5, COL1A2, GALNT3, EVC2, SP7, TGFB1, PHEX, MEPE, MMP13, SHOX, ASB12, NPPC, FGF23, COMP, EXTL2, NPR2, ARHGAP28, EXTL1, BMP6,
COL11A2, GALNT5, FAM20C, PKDCC, DYNC2I1, ACP5, LRP5, PEX7, COL11A2P1, NF1, FGFR2, NOG, EXOC6B, MATN3, CD68, TNFSF11, SPARC, SDC3, RELCH, SEMA3A, IBSP, TNFRSF11A, OBSL1, FBN1, MMP9,
DYNC2I2, FLNB, GHR, EWSR1, DIS3L2, COL9A1, IL1A, MATN4, IFITM5, RXYLT1, CNMD, CALCR, VEGFA, GLI2, ZSCAN10, SLC26A2, CRTAP, BMP3, LEMD3, THBS2, FGF2, IQUB, HSPG2, CLCN7, POSTN,
DMP1, SLC20A1, EBP, BMP1, TTC21B, CUL7, TXLNG, KL, MRPL49, RIMS4, FGFR1, MGP, FRZB, WDR19, NPTXR, HOXD13, COL11A1, LIFR, CCDC8, AHSG, COPS3, PTH1R, EXTL3, ESR1, IL1B,
ENPP1, P3H1, BMP4, SPP2, IL6, FKBP11, UCMA, DISP1, GLI3, GDF10, SMUG1, TRIP11, TNF, THBS3, GDF6, CSF1, NKX3-2, BMP5, HOXD12, OGN, PKMYT1, TNC, ARSL, MATN1, CYP26B1,
FBN2, SNX10, TGFB2, PCNA, NOTCH1, FAM120A, EVC, ARSB, FGF1, CSF1R, MRC2, SFRP4, CCN2, TGFBR2, NPR3, PTCH1, GBA1, TYRP1, GPR68, GNAS, FOXM1, SERPINF1, WNT5A, NELL1, BRINP3,
XYLT1, SPTA1, VDR, SMURF2, PLXND1, IFT172, DCN, HIF1A, MMP12, PSG5, GLI1, FLNA, PTGER4, CTSB, LTBP3, ADAMTS3, HBA1, LTBP2, TRPS1, SCUBE3, MMP2, HOXD11, FN1, OSTN, HBA2,
WNT5B, CD34, IL1RN, PRKCA, CRP, DKK1, ARHGAP6, SLC7A11, TRAPPC10, HYLS1, ADAMTS5, CYP27B1, HIF3A, SMARCAL1, PEF1, ALB, SEC23A, ARL13B, VANGL2, TCIRG1, PCOLCE, PAX1, ADAMTS4, ROR2, GC,
SQLE, STAB2, HOXA13, HOXA11, GPNMB, SEBOX, CD44, TAOK1, PTGS2, CCN3, CLEC4D, TNS3, FBXO44, HTRA1, CAMK1D, GALNS, GPC6, DAXX, PRKAR1A, PITX1, SHH, CHSY3, CA10, TGFBR1, INS,
BMP2K, FGF10, SNAI2, ITM2A, PPIB, S100B, CCND1, CLEC2D, SMOC2, USP6, CYP4F22, SATB2, LEP, CTSS, CA2, DEFB105B, POU6F2, OMD, PRKACA, SRC, NFATC1, PAPPA, NPPA, RGS12, PIN4,
CP, LOX, MKS1, MMP14, GPHA2, BCO1, SMC1A, ZNF384, LTBP4, LAX1, TNNI2, VPS35, ACP2, PAPSS2, EMC3, ANO5, AFG2A, ELANE, EMCN, ARHGEF9, ANXA8, FGF18, MEOX1, TBCA, MATN2,
GUSB, CTSL, TCOF1, OAF, NCOA1, COL9A2, MSX1, ANGPTL1, COL13A1, SMO, XYLT2, TP53, ADAM12, TUBGCP4, GLB1, DSPP
